MRPL24 (Homo sapiens): relations recorded in curated interaction databases

MRPL24 interacts with AARS2 (BioGRID) [PMID 34079125]; ABCC2 (BioGRID) [PMID 22939629]; ABT1 (BioGRID) [PMID 33961781]; ACAD9 (BioGRID) [PMID 32877691]; APOBEC3D (BioGRID) [PMID 33961781]; APP (BioGRID) [PMID 21244100, 21832049]; ATAD3A (IntAct) [PMID 22453275]; AUH (BioGRID) [PMID 32877691]; AURKA (BioGRID) [PMID 23443559, 32989298]; AURKAIP1 (IntAct/BioGRID) [PMID 29568061, 32737313]; BCAR1 (BioGRID) [PMID 33001583]; BRD4 (BioGRID) [PMID 30554943]; BTRC (BioGRID) [PMID 25900982]; C1QBP (BioGRID) [PMID 32877691]; C8orf82 (BioGRID) [PMID 32877691]; CENPE (IntAct/BioGRID) [PMID 26496610]; CFTR (IntAct) [PMID 36012204]; CGAS (BioGRID) [PMID 30471916]; CHCHD1 (IntAct/BioGRID) [PMID 32737313, 32877691]; CIAO1 (IntAct) [PMID 17353931]; CLPP (BioGRID) [PMID 32628020]; COPB2 (BioGRID) [PMID 35271311]; COX8A (BioGRID) [PMID 34079125]; CS (BioGRID) [PMID 32877691, 34079125]; CUL3 (IntAct/BioGRID) [PMID 21145461].
MRPL24 interacts with DAP3 (IntAct) [PMID 32737313]; DDRGK1 (BioGRID) [PMID 32807901]; DDX28 (BioGRID) [PMID 32877691]; DNAJC15 (BioGRID) [PMID 33957083]; DUSP11 (BioGRID) [PMID 27432908]; DYRK2 (IntAct/BioGRID) [PMID 32707033]; ECH1 (IntAct) [PMID 29426014]; EMC2 (BioGRID) [PMID 27342126]; ENG (IntAct/BioGRID) [PMID 31540324]; ERLEC1 (BioGRID) [PMID 22939629]; EXD2 (BioGRID) [PMID 32877691]; FAHD1 (BioGRID) [PMID 33961781]; FASTKD2 (BioGRID) [PMID 32877691]; FASTKD3 (BioGRID) [PMID 32877691]; FASTKD5 (BioGRID) [PMID 32877691]; FOXB1 (IntAct/BioGRID) [PMID 25609649]; FOXL2 (IntAct/BioGRID) [PMID 25609649]; GADD45GIP1 (IntAct/BioGRID) [PMID 25278503, 28892042, 32737313, 33961781]; GATD3 (BioGRID) [PMID 32877691]; GFM1 (IntAct/BioGRID) [PMID 32737313, 32877691]; GFM2 (BioGRID) [PMID 32877691]; GRSF1 (BioGRID) [PMID 23473034, 29395067, 32877691]; H1-7 (BioGRID) [PMID 33961781]; HEXIM1 (BioGRID) [PMID 29845934]; HINT2 (BioGRID) [PMID 32877691].
MRPL24 interacts with HNF4A (BIND) [PMID 14988562]; HNRNPA1 (BioGRID) [PMID 25324306]; HNRNPU (BioGRID) [PMID 33961781]; HSCB (BioGRID) [PMID 33957083]; HSPD1 (IntAct/BioGRID) [PMID 29568061]; HTRA2 (IntAct/BioGRID) [PMID 31617661]; ILF2 (BioGRID) [PMID 22939629]; IMMP2L (IntAct/BioGRID) [PMID 31617661]; KLF15 (IntAct/BioGRID) [PMID 35140242]; LARP7 (BioGRID) [PMID 26725010, 29845934]; LIN28A (BioGRID) [PMID 33961781]; LRPPRC (BioGRID) [PMID 32877691]; LTN1 (BioGRID) [PMID 29540532]; MALSU1 (IntAct/BioGRID) [PMID 28892042, 33961781]; MAST1 (IntAct/BioGRID) [PMID 32707033]; MCU (BioGRID) [PMID 32877691]; MCUB (BioGRID) [PMID 32877691]; MDH2 (BioGRID) [PMID 32877691]; MEN1 (BioGRID) [PMID 35850772]; MEPCE (BioGRID) [PMID 29845934]; METTL15 (BioGRID) [PMID 32877691]; METTL17 (BioGRID) [PMID 32877691]; MGST3 (IntAct) [PMID 29568061]; MICOS13 (BioGRID) [PMID 22939629]; MIEF1 (IntAct) [PMID 28892042].
MRPL24 interacts with MRM1 (BioGRID) [PMID 29568061]; MRPL10 (IntAct/BioGRID) [PMID 25278503, 28514442, 28892042, 32737313, 33961781]; MRPL11 (IntAct/BioGRID) [PMID 25278503, 28892042, 32737313, 32877691]; MRPL12 (IntAct/BioGRID) [PMID 32737313, 33961781]; MRPL13 (IntAct/BioGRID) [PMID 22939629, 25278503, 28892042, 32737313, 33961781]; MRPL14 (IntAct) [PMID 25278503, 28892042, 32737313]; MRPL15 (IntAct) [PMID 25278503, 28892042, 32737313]; MRPL16 (IntAct) [PMID 25278503, 28892042, 32737313]; MRPL17 (IntAct) [PMID 25278503, 28892042, 32737313]; MRPL18 (IntAct/BioGRID) [PMID 25278503, 26344197, 28892042, 33961781]; MRPL19 (IntAct/BioGRID) [PMID 22939629, 25278503, 28892042, 32737313]; MRPL2 (IntAct/BioGRID) [PMID 22939629, 25278503, 26344197, 28892042, 32737313, 33961781]; MRPL20 (IntAct) [PMID 25278503, 28892042, 32737313]; MRPL21 (IntAct/BioGRID) [PMID 22939629, 25278503, 28892042, 32737313]; MRPL22 (IntAct/BioGRID) [PMID 25278503, 26344197, 28892042]; MRPL23 (IntAct/BioGRID) [PMID 24981860, 25278503, 28892042, 32737313, 33961781]; MRPL27 (IntAct/BioGRID) [PMID 25278503, 28892042, 32737313, 33961781]; MRPL28 (IntAct/BioGRID) [PMID 24981860, 25278503, 26186194, 26344197, 28514442, 28892042 and 2 more]; MRPL3 (IntAct) [PMID 25278503, 28892042, 32737313]; MRPL30 (IntAct/BioGRID) [PMID 25278503, 28892042, 32737313, 33961781]; MRPL32 (IntAct) [PMID 25278503, 28892042, 32737313]; MRPL33 (IntAct/BioGRID) [PMID 25278503, 28892042, 32737313, 33961781]; MRPL34 (IntAct) [PMID 25278503, 28892042, 32737313]; MRPL35 (IntAct) [PMID 25278503, 28892042, 32737313]; MRPL36 (IntAct) [PMID 25278503, 28892042, 32737313].
MRPL24 interacts with MRPL37 (IntAct/BioGRID) [PMID 22939629, 25278503, 26186194, 26344197, 28514442, 28892042 and 2 more]; MRPL38 (IntAct/BioGRID) [PMID 25278503, 26344197, 28892042, 32737313]; MRPL39 (IntAct/BioGRID) [PMID 22939629, 25278503, 26186194, 28514442, 28892042, 32737313 and 1 more]; MRPL4 (IntAct/BioGRID) [PMID 22939629, 25278503, 26186194, 28514442, 28892042, 32737313 and 1 more]; MRPL40 (IntAct/BioGRID) [PMID 22939629, 25278503, 28892042, 32737313]; MRPL41 (IntAct/BioGRID) [PMID 24981860, 25278503, 28514442, 28892042, 32737313, 33961781]; MRPL42 (IntAct/BioGRID) [PMID 25278503, 28514442, 28892042, 32737313, 33961781]; MRPL43 (IntAct) [PMID 25278503, 28892042, 32737313]; MRPL44 (IntAct/BioGRID) [PMID 22939629, 25278503, 28892042, 32737313]; MRPL45 (IntAct/BioGRID) [PMID 22939629, 25278503, 28892042, 32737313]; MRPL46 (IntAct/BioGRID) [PMID 25278503, 26344197, 28892042, 32737313, 33961781]; MRPL47 (IntAct/BioGRID) [PMID 24981860, 25278503, 26186194, 26344197, 28514442, 28892042 and 2 more]; MRPL48 (IntAct) [PMID 25278503, 28892042, 32737313]; MRPL49 (IntAct) [PMID 25278503, 28892042, 32737313]; MRPL50 (IntAct/BioGRID) [PMID 25278503, 26496610, 28514442, 28892042, 32737313, 33961781]; MRPL51 (IntAct/BioGRID) [PMID 22939629, 25278503, 28892042, 32737313, 33961781]; MRPL52 (IntAct/BioGRID) [PMID 25278503, 28892042, 33961781]; MRPL53 (IntAct/BioGRID) [PMID 25278503, 28892042, 32737313, 33961781]; MRPL54 (IntAct) [PMID 28892042, 32737313]; MRPL55 (IntAct) [PMID 28892042, 32737313]; MRPL57 (IntAct) [PMID 25278503, 28892042, 32737313]; MRPL58 (IntAct/BioGRID) [PMID 20186120, 25278503, 28892042, 32737313, 32877691]; MRPL9 (IntAct/BioGRID) [PMID 25278503, 26344197, 26496610, 28892042, 32737313]; MRPS10 (IntAct/BioGRID) [PMID 26344197, 32737313]; MRPS11 (IntAct) [PMID 32737313].
MRPL24 interacts with MRPS12 (IntAct/BioGRID) [PMID 32737313, 32877691]; MRPS14 (IntAct) [PMID 32737313]; MRPS15 (IntAct) [PMID 32737313]; MRPS16 (IntAct) [PMID 32737313]; MRPS17 (IntAct) [PMID 32737313]; MRPS18A (IntAct/BioGRID) [PMID 25278503, 28892042, 32737313, 33961781]; MRPS18B (IntAct) [PMID 32737313]; MRPS18C (IntAct) [PMID 32737313]; MRPS2 (IntAct) [PMID 32737313]; MRPS21 (IntAct) [PMID 32737313]; MRPS22 (IntAct) [PMID 32737313]; MRPS23 (IntAct) [PMID 32737313]; MRPS24 (IntAct) [PMID 32737313]; MRPS25 (IntAct) [PMID 32737313]; MRPS26 (IntAct/BioGRID) [PMID 32737313, 32877691]; MRPS27 (IntAct) [PMID 32737313]; MRPS28 (IntAct) [PMID 32737313]; MRPS30 (IntAct/BioGRID) [PMID 25278503, 26186194, 28514442, 28892042, 32737313, 33961781]; MRPS31 (IntAct) [PMID 32737313]; MRPS33 (IntAct) [PMID 32737313]; MRPS34 (IntAct) [PMID 32737313]; MRPS35 (IntAct) [PMID 32737313]; MRPS5 (IntAct/BioGRID) [PMID 22939629, 32737313]; MRPS6 (IntAct) [PMID 32737313]; MRPS7 (IntAct) [PMID 32737313].
MRPL24 interacts with MRPS9 (IntAct) [PMID 32737313]; MRRF (BioGRID) [PMID 32877691]; MTERF3 (BioGRID) [PMID 32877691]; MTFMT (BioGRID) [PMID 32877691]; MTG1 (BioGRID) [PMID 32877691]; MTG2 (BioGRID) [PMID 32877691]; MTIF2 (BioGRID) [PMID 32877691]; MTIF3 (BioGRID) [PMID 32877691]; MTNAP1 (BioGRID) [PMID 32877691]; MTRES1 (BioGRID) [PMID 32877691]; MTRF1 (BioGRID) [PMID 32877691]; MTRF1L (BioGRID) [PMID 32877691]; MTRFR (BioGRID) [PMID 32877691]; MYC (BioGRID) [PMID 35013218]; MYCN (BioGRID) [PMID 35013218]; NDUFAB1 (IntAct) [PMID 28892042]; NGRN (BioGRID) [PMID 32877691]; NPM1 (BioGRID) [PMID 23402259, 35271311]; NPM3 (BioGRID) [PMID 35271311]; NR2C2 (BioGRID) [PMID 30463901]; NTRK1 (BioGRID) [PMID 25921289]; NXF1 (BioGRID) [PMID 22658674]; PDHA1 (BioGRID) [PMID 34079125]; PDK1 (IntAct/BioGRID) [PMID 29568061]; PLEKHA4 (BioGRID) [PMID 31091453].
MRPL24 interacts with PMPCA (BioGRID) [PMID 32877691]; PMPCB (BioGRID) [PMID 32877691]; POLR3A (BioGRID) [PMID 26344197]; PRKN (BioGRID) [PMID 35256949]; PRR3 (BioGRID) [PMID 33961781]; PSKH1 (IntAct/BioGRID) [PMID 32707033]; PTCD3 (IntAct) [PMID 32737313]; RARA (BioGRID) [PMID 23402259, 35271311]; RASA1 (IntAct/BioGRID) [PMID 31980649]; RBM4 (IntAct/BioGRID) [PMID 26496610]; RBMS2 (BioGRID) [PMID 33961781]; RC3H1 (BioGRID) [PMID 26170170]; RECQL4 (BioGRID) [PMID 29229926]; REST (BioGRID) [PMID 27976729]; RHOG (BioGRID) [PMID 31871319]; RIOX1 (IntAct/BioGRID) [PMID 24981860]; RPL10 (BioGRID) [PMID 33961781]; RPL11 (BioGRID) [PMID 26344197]; RPL13A (BioGRID) [PMID 33961781]; RPL17 (BioGRID) [PMID 26344197, 33961781]; RPL18 (IntAct/BioGRID) [PMID 28514442]; RPL19 (BioGRID) [PMID 33961781]; RPL26 (BioGRID) [PMID 33961781]; RPL27A (BioGRID) [PMID 33961781]; RPL32 (BioGRID) [PMID 33961781].
MRPL24 interacts with RPL35 (BioGRID) [PMID 33961781]; RPL36AL (BioGRID) [PMID 33961781]; RPL37 (BioGRID) [PMID 33961781]; RPL6 (IntAct/BioGRID) [PMID 26186194, 28514442, 33961781]; RPL8 (BioGRID) [PMID 26344197]; RPS11 (BioGRID) [PMID 26344197]; RPS15 (BioGRID) [PMID 22939629]; RPS18 (BioGRID) [PMID 26344197]; RPS5 (BioGRID) [PMID 26344197]; RPS6 (IntAct/BioGRID) [PMID 29568061, 33961781]; RPS6KA5 (IntAct/BioGRID) [PMID 32707033]; RPS8 (IntAct/BioGRID) [PMID 26186194, 28514442, 33961781]; RPS9 (BioGRID) [PMID 33961781]; RPUSD4 (BioGRID) [PMID 32877691]; SH3GL3 (IntAct/BioGRID) [PMID 31980649]; SLC25A12 (BioGRID) [PMID 32877691]; SMYD3 (IntAct/BioGRID) [PMID 24981860]; SNIP1 (BioGRID) [PMID 30404004]; SNRNP70 (BioGRID) [PMID 29802200]; SORT1 (IntAct/BioGRID) [PMID 26496610]; SOX2 (BioGRID) [PMID 34732716]; SRSF3 (BioGRID) [PMID 33961781]; SRSF4 (BioGRID) [PMID 33961781]; SRSF5 (BioGRID) [PMID 33961781]; SSBP1 (BioGRID) [PMID 32877691].
MRPL24 interacts with STK32C (IntAct/BioGRID) [PMID 32707033]; TACO1 (BioGRID) [PMID 32877691]; TBK1 (BioGRID) [PMID 37506885]; TBRG4 (BioGRID) [PMID 32877691]; TEFM (BioGRID) [PMID 32877691]; TEK (IntAct/BioGRID) [PMID 35384245]; TFAM (BioGRID) [PMID 32877691]; TMEM177 (BioGRID) [PMID 22939629]; TMEM70 (BioGRID) [PMID 32877691]; TP53 (BioGRID) [PMID 23443559]; TRAP1 (BioGRID) [PMID 34079125]; TRIM14 (BioGRID) [PMID 29053956]; TRIM28 (BioGRID) [PMID 29955894]; TRIM67 (BioGRID) [PMID 36215168]; TRMT61B (IntAct/BioGRID) [PMID 29568061]; TRUB2 (BioGRID) [PMID 32877691]; TSFM (BioGRID) [PMID 32877691]; TSR1 (BioGRID) [PMID 22939629]; TUFM (BioGRID) [PMID 22939629, 26344197, 32877691]; YBX1 (BioGRID) [PMID 33961781]; YBX2 (BioGRID) [PMID 33961781]; ZC3HAV1 (BioGRID) [PMID 29395067, 33961781]; ZNF467 (BioGRID) [PMID 33961781]; ZNF574 (BioGRID) [PMID 33961781]; ZRANB1 (BioGRID) [PMID 35944360].
MRPL24 is in a complex with DAP3 (CORUM) [PMID 14681386]; GADD45GIP1 (IntAct) [PMID 14681455, 25838379, 26789594, 27023846]; KGD4 (CORUM) [PMID 14681386]; LACTB (CORUM) [PMID 14681386]; MRPL1 (IntAct/CORUM) [PMID 14681386, 14681455, 25838379, 26789594, 27023846]; MRPL10 (IntAct/CORUM) [PMID 14681386, 14681455, 25838379, 26789594, 27023846]; MRPL11 (IntAct/CORUM) [PMID 14681386, 14681455, 25838379, 26789594, 27023846]; MRPL12 (IntAct/CORUM) [PMID 14681386, 14681455, 25838379, 26789594, 27023846]; MRPL13 (IntAct/CORUM) [PMID 14681386, 14681455, 25838379, 26789594, 27023846]; MRPL14 (IntAct/CORUM) [PMID 14681386, 14681455, 25838379, 26789594, 27023846]; MRPL15 (IntAct/CORUM) [PMID 14681386, 14681455, 25838379, 26789594, 27023846]; MRPL16 (IntAct/CORUM) [PMID 14681386, 14681455, 25838379, 26789594, 27023846]; MRPL17 (IntAct/CORUM) [PMID 14681386, 14681455, 25838379, 26789594, 27023846]; MRPL18 (IntAct/CORUM) [PMID 14681386, 14681455, 25838379, 26789594, 27023846]; MRPL19 (IntAct/CORUM) [PMID 14681386, 14681455, 25838379, 26789594, 27023846]; MRPL2 (IntAct/CORUM) [PMID 14681386, 14681455, 25838379, 26789594, 27023846]; MRPL20 (IntAct/CORUM) [PMID 14681386, 14681455, 25838379, 26789594, 27023846]; MRPL21 (IntAct/CORUM) [PMID 14681386, 14681455, 25838379, 26789594, 27023846]; MRPL22 (IntAct/CORUM) [PMID 14681386, 14681455, 25838379, 26789594, 27023846]; MRPL23 (IntAct/CORUM) [PMID 14681386, 14681455, 25838379, 26789594, 27023846]; MRPL27 (IntAct/CORUM) [PMID 14681386, 14681455, 25838379, 26789594, 27023846]; MRPL28 (IntAct/CORUM) [PMID 14681386, 14681455, 25838379, 26789594, 27023846]; MRPL3 (IntAct/CORUM) [PMID 14681386, 14681455, 25838379, 26789594, 27023846]; MRPL30 (IntAct/CORUM) [PMID 14681386, 14681455, 25838379, 26789594, 27023846]; MRPL32 (IntAct/CORUM) [PMID 14681386, 14681455, 25838379, 26789594, 27023846].
MRPL24 is in a complex with MRPL33 (IntAct/CORUM) [PMID 14681386, 14681455, 25838379, 26789594, 27023846]; MRPL34 (IntAct/CORUM) [PMID 14681386, 14681455, 25838379, 26789594, 27023846]; MRPL35 (IntAct/CORUM) [PMID 14681386, 14681455, 25838379, 26789594, 27023846]; MRPL36 (IntAct/CORUM) [PMID 14681386, 14681455, 25838379, 26789594, 27023846]; MRPL37 (IntAct/CORUM) [PMID 14681386, 14681455, 25838379, 26789594, 27023846]; MRPL38 (IntAct/CORUM) [PMID 14681386, 14681455, 25838379, 26789594, 27023846]; MRPL39 (IntAct/CORUM) [PMID 14681386, 14681455, 25838379, 26789594, 27023846]; MRPL4 (IntAct/CORUM) [PMID 14681386, 14681455, 25838379, 26789594, 27023846]; MRPL40 (IntAct/CORUM) [PMID 14681386, 14681455, 25838379, 26789594, 27023846]; MRPL41 (IntAct/CORUM) [PMID 14681386, 14681455, 25838379, 26789594, 27023846]; MRPL42 (IntAct/CORUM) [PMID 14681386, 14681455, 25838379, 26789594, 27023846]; MRPL43 (IntAct/CORUM) [PMID 14681386, 14681455, 25838379, 26789594, 27023846]; MRPL44 (IntAct/CORUM) [PMID 14681386, 14681455, 25838379, 26789594, 27023846]; MRPL45 (IntAct/CORUM) [PMID 14681386, 14681455, 25838379, 26789594, 27023846]; MRPL46 (IntAct/CORUM) [PMID 14681386, 14681455, 25838379, 26789594, 27023846]; MRPL47 (IntAct/CORUM) [PMID 14681386, 14681455, 25838379, 26789594, 27023846]; MRPL48 (IntAct/CORUM) [PMID 14681386, 14681455, 25838379, 26789594, 27023846]; MRPL49 (IntAct/CORUM) [PMID 14681386, 14681455, 25838379, 26789594, 27023846]; MRPL50 (IntAct/CORUM) [PMID 14681386, 14681455, 25838379, 26789594, 27023846]; MRPL51 (IntAct/CORUM) [PMID 14681386, 14681455, 25838379, 26789594, 27023846]; MRPL52 (IntAct/CORUM) [PMID 14681386, 14681455, 25838379, 26789594, 27023846]; MRPL53 (IntAct/CORUM) [PMID 14681386, 14681455, 25838379, 26789594, 27023846]; MRPL54 (IntAct/CORUM) [PMID 14681386, 14681455, 25838379, 26789594, 27023846]; MRPL55 (IntAct/CORUM) [PMID 14681386, 14681455, 25838379, 26789594, 27023846]; MRPL57 (IntAct) [PMID 14681455, 25838379, 26789594, 27023846].
MRPL24 is in a complex with MRPL58 (IntAct) [PMID 14681455, 25838379, 26789594, 27023846]; MRPL9 (IntAct/CORUM) [PMID 14681386, 14681455, 25838379, 26789594, 27023846]; MRPS10 (CORUM) [PMID 14681386]; MRPS11 (CORUM) [PMID 14681386]; MRPS12 (CORUM) [PMID 14681386]; MRPS14 (CORUM) [PMID 14681386]; MRPS15 (CORUM) [PMID 14681386]; MRPS16 (CORUM) [PMID 14681386]; MRPS17 (CORUM) [PMID 14681386]; MRPS18A (IntAct/CORUM) [PMID 14681386, 14681455, 25838379, 26789594, 27023846]; MRPS18B (CORUM) [PMID 14681386]; MRPS18C (CORUM) [PMID 14681386]; MRPS2 (CORUM) [PMID 14681386]; MRPS21 (CORUM) [PMID 14681386]; MRPS22 (CORUM) [PMID 14681386]; MRPS23 (CORUM) [PMID 14681386]; MRPS24 (CORUM) [PMID 14681386]; MRPS25 (CORUM) [PMID 14681386]; MRPS26 (CORUM) [PMID 14681386]; MRPS27 (CORUM) [PMID 14681386]; MRPS28 (CORUM) [PMID 14681386]; MRPS30 (IntAct/CORUM) [PMID 14681386, 14681455, 25838379, 26789594, 27023846]; MRPS31 (CORUM) [PMID 14681386]; MRPS33 (CORUM) [PMID 14681386]; MRPS34 (CORUM) [PMID 14681386].
MRPL24 is in a complex with MRPS35 (CORUM) [PMID 14681386]; MRPS5 (CORUM) [PMID 14681386]; MRPS6 (CORUM) [PMID 14681386]; MRPS7 (CORUM) [PMID 14681386]; MRPS9 (CORUM) [PMID 14681386].